TCF15 (transcription factor 15)
Homo sapiens, ChEA3 tissue library, lymphatic

Content: genes co-expressed with the factor in samples of this tissue

Co-expressed genes (300):
TUBB6, PODXL, PRSS23, PLXNA2, PDGFB, CDH5, TM4SF1, ADGRL4, PROCR, BCAR1, ROBO4, CLEC14A, PEAR1, KCTD8, PVR, JCAD, CACNG6, SHB, HOXD1, TBX1, MYCT1, EHD2, S100A16, NYAP1, PSMD4P1,
SEMA6B, HOXB8, NRARP, EPHB2, MCAM, AFAP1, RAI14, DDAH1, APP, ESAM, TBX18, GPR4, CAV2, SCHIP1, FBXL7, EPHA2, NHSL1, APLP2, FBLIM1, PRRG1, NT5E, HOXA2, AKAP12, MSANTD3, C8orf48,
CD9, POLR3G, ECSCR, CCNYL1, ARAP3, PTX3, CLDN11, PDPN, ASAP2, ERG, VAMP3, THSD4, EHD4, CIMAP1D, CD59, AC009336.19, LRRC8A, ANXA2P1, CDK2AP1, TUBB2BP1, C11orf91, ARHGEF15, ANKRD33, CDH13, TMEM88,
FJX1, CPNE2, ARHGAP23, ANO4, PPP1R13L, MYOF, TGFB2, RPSAP52, ANXA2, COL13A1, NACAD, SULF2, DOCK6, EDN1, CTD-2135J3.4, DKK3, CDC42EP2, PRXL2A, CRIM1, FAM171A1, VAT1, SPNS2, ENKUR, CAVIN1, PCDHGA11,
TRIM16, CLIC4, DNAJB4, ARHGEF28, ARSJ, CAV1, HES2, RBMS2, GNG12, PECAM1, ALPK3, IGF2BP2, IQCJ-SCHIP1, SEPTIN10, PTPN14, PXDN, SHISA4, FKBP1A, RHOJ, TNFSF18, TIPE3, PARVA, VIM, HOXD10, DIPK2B,
GNA11, CALU, HSPG2, MTUS1, REXO2, CNN3, MARCKS, BOK, MMRN2, SOX18, CTTN, BMP6, SASH1, SLC30A3, HOXD9, GNG11, FOXC2, RP11-386G11.11, WWTR1, MANSC1, RANP1, SORBS2, TJP1, MID1, ZNF185,
SYNPO, HOXA11, ARHGAP21, SLC35E4, YWHAH, NGF, BST1, ESX1, CYB5R3, ESM1, SNX7, TULP3, GPRC5B, GBX2, PALM2AKAP2, BCL6B, SPIRE1, RP11-322E11.6, ANO10, CAMSAP2, ADGRF5, SH3GL1, ITGA6, PCDHGB7, PTTG1IP,
MCFD2, RASSF8, B3GNT5, LOX, MFAP2, SCN5A, MYO1C, LAMA4, GAL, STX12, TSPAN18, WFS1, PDIA5, CDC42BPA, FKBP1C, BMP4, FOSL1, TMEM109, ANKRD1, LIMS1, GIPC1, B4GALT5, RP11-174O3.1, CFAP161, TEAD2,
TM4SF18, ECE1, TPM4, RP11-989E6.13, SMURF2, PEA15, ANXA5, A4GALT, DKK1, PLK2, EPAS1, RAC1, RGS4, MEX3D, CDC42EP5, IPO7, SH3D19, NOVA2, IGSF23, ULBP3, RASIP1, STATH, RTN4, MET, LATS2,
EFEMP1, VKORC1L1, DOCK4, WWC2, BNC1, NES, KIF3C, PCDHGA2, GSTT2, ADAMTSL1, CCN1, S100A3, CKAP4, KIF1C, FRMD6, RAB5C, ZC3H7B, CD109, LRRC71, TSPAN15, ENG, PLAT, TGFBR2, PPIC, EOGT,
CTNNA1, MAP1B, GLCE, ASAP1, NXN, TXNRD1, JAG1, BMAL2, PLS3, SAMD4A, ICMT, ANLN, SGIP1, NID1, PALMD, PDLIM4, HRH1, ZFHX4, RP11-324J13.1, RPL12P14, ME3, APLN, UBE2SP1, ANKRD13B, RP11-382A20.3,
WNK4, SGMS2, DBNDD1, PTPRF, MMP1, PLBD2, GNAI2, SRPX, RBFOX2, DBN1, ADAM15, KIFBP, TEAD4, TCF7L1, HHIP, PRTFDC1, BACE2, BMX, KBTBD11-OT1, LEPR, NRG3, RP11-101E5.7, SH3BP4, FAM43A, MARCHF4
